ube2n
Homo sapiens, Harmonizome dataset GeneRIF Biological Term Annotations

ubiquitin-conjugating enzyme E2N. The modification of proteins with ubiquitin is an important cellular mechanism for targeting abnormal or short-lived proteins for degradation. Ubiquitination involves at least three classes of enzymes: ubiquitin-activating enzymes, or E1s, ubiquitin-conjugating enzymes, or E2s, and ubiquitin-protein ligases, or E3s. This gene encodes a member of the E2 ubiquitin-conjugating enzyme family. Studies in mouse suggest that this protein plays a role in DNA postreplication repair. [provided by RefSeq, Jul 2008] (NCBI Entrez Gene Database, 7334)

Set type: biological term
Association: gene-biological term associations from literature-supported statements describing functions of genes
Measurement: association by literature curation

Genes (4):
- CDK6 (cyclin dependent kinase 6)
- MIR4516 (microRNA 4516)
- STAT3 (signal transducer and activator of transcription 3)
- UBE2N (ubiquitin conjugating enzyme E2 N)
